Organism: Danio rerio
Source: Alliance of Genome Resources curated wild-type expression
Aspect: zebrafish anatomy

Genes expressed here (3):
- setd5 (SET domain containing 5): (Adult, RNA in situ) PMID:36613611
- mpz (myelin protein zero): (Adult, immunohistochemistry) PMID:21452240
- adra2a (adrenoceptor alpha 2A): (Adult, immunohistochemistry) PMID:18300261

Structure: lateral olfactory tract
Telencephalic white matter which extends between the olfactory bulb and the ipsilateral dorsal telencephalon and carries secondary olfactory fibers. From Neuroanatomy of the Zebrafish Brain.
Identifier: ZFA:0000229
Synonyms: tractus olfactorius lateralis
Parent terms: is a telencephalic white matter
